# LINC02074

Organism: Homo sapiens
Source: Enrichr library lncHUB lncRNA Co-Expression
Set type: genes whose expression correlates most with the named gene across public RNA-seq samples
Resource: https://amp.pharm.mssm.edu/lnchub/

Genes (100):
- AQP10 (aquaporin 10)
- LYZL6 (lysozyme like 6)
- SSX2 (SSX family member 2)
- BSN (bassoon presynaptic cytomatrix protein)
- CACNG3 (calcium voltage-gated channel auxiliary subunit gamma 3)
- CHN1 (chimerin 1)
- RFPL4B (ret finger protein like 4B)
- KIAA0513 (KIAA0513)
- NPAP1 (nuclear pore associated protein 1)
- BOLL (boule RNA binding protein)
- MROH2A (maestro heat like repeat family member 2A)
- VCX2 (variable charge X-linked 2)
- PCDH10 (protocadherin 10)
- EHD3 (EH domain containing 3)
- KCNG1 (potassium voltage-gated channel modifier subfamily G member 1)
- GRIN1 (glutamate ionotropic receptor NMDA type subunit 1)
- SLC17A7 (solute carrier family 17 member 7)
- GABRA5 (gamma-aminobutyric acid type A receptor subunit alpha5)
- SPATA31D1 (SPATA31 subfamily D member 1)
- SMG8 (SMG8 nonsense mediated mRNA decay factor)
- PRAMEF7 (PRAME family member 7)
- STS (steroid sulfatase)
- PRR23D1 (proline rich 23 domain containing 1)
- VCX3A (variable charge X-linked 3A)
- PRR23D2 (proline rich 23 domain containing 2)
- CACNB3 (calcium voltage-gated channel auxiliary subunit beta 3)
- NSF (N-ethylmaleimide sensitive factor, vesicle fusing ATPase)
- PTRH2 (peptidyl-tRNA hydrolase 2)
- NAPB (NSF attachment protein beta)
- CCDC169-SOHLH2 (CCDC169-SOHLH2 readthrough)
- INTS2 (integrator complex subunit 2)
- TINCR (TINCR ubiquitin domain containing)
- CAMKV (CaM kinase like vesicle associated)
- ZNHIT3 (zinc finger HIT-type containing 3)
- PASD1 (PAS domain containing repressor 1)
- ANXA9 (annexin A9)
- SCCPDH (saccharopine dehydrogenase (putative))
- CCK (cholecystokinin)
- GSG1 (germ cell associated 1)
- RHOXF2 (Rhox homeobox family member 2)
- SPPL2C (signal peptide peptidase like 2C)
- CAMK2A (calcium/calmodulin dependent protein kinase II alpha)
- C2orf78 (chromosome 2 open reading frame 78)
- SVOP (SV2 related protein)
- EZHIP (EZH inhibitory protein)
- FIG4 (FIG4 phosphoinositide 5-phosphatase)
- SULT4A1 (sulfotransferase family 4A member 1)
- FRS2 (fibroblast growth factor receptor substrate 2)
- SLC6A5 (solute carrier family 6 member 5)
- RBFOX1 (RNA binding fox-1 homolog 1)
- TRIM37 (tripartite motif containing 37)
- N4BP3 (NEDD4 binding protein 3)
- SYN1 (synapsin I)
- NEFM (neurofilament medium chain)
- TLK2 (tousled like kinase 2)
- SNAP25 (synaptosome associated protein 25)
- HSD17B1 (hydroxysteroid 17-beta dehydrogenase 1)
- SYT1 (synaptotagmin 1)
- DARS2 (aspartyl-tRNA synthetase 2, mitochondrial)
- TUBA3C (tubulin alpha 3c)
- METTL2A (methyltransferase 2A, tRNA N3-cytidine)
- CPNE9 (copine family member 9)
- VCX3B (variable charge X-linked 3B)
- SLC12A5 (solute carrier family 12 member 5)
- PNMA6E (PNMA family member 6E)
- SLC7A2 (solute carrier family 7 member 2)
- PHYHIP (phytanoyl-CoA 2-hydroxylase interacting protein)
- FTSJ3 (FtsJ RNA 2'-O-methyltransferase 3)
- MYT1L (myelin transcription factor 1 like)
- PSMC5 (proteasome 26S subunit, ATPase 5)
- GDPD3 (glycerophosphodiester phosphodiesterase domain containing 3)
- PACSIN1 (protein kinase C and casein kinase substrate in neurons 1)
- RDM1 (RAD52 motif containing 1)
- CETN1 (centrin 1)
- CRABP2 (cellular retinoic acid binding protein 2)
- CCDC47 (coiled-coil domain containing 47)
- ENC1 (ectodermal-neural cortex 1)
- SMARCD2 (SWI/SNF related BAF chromatin remodeling complex subunit D2)
- RHOXF2B (Rhox homeobox family member 2B)
- PTCHD1 (patched domain containing 1)
- RAB3A (RAB3A, member RAS oncogene family)
- PRKCG (protein kinase C gamma)
- SSX2B (SSX family member 2B)
- SOHLH2 (spermatogenesis and oogenesis specific basic helix-loop-helix 2)
- HDGFL1 (HDGF like 1)
- PHF24 (PHD finger protein 24)
- HIPK4 (homeodomain interacting protein kinase 4)
- BANF2 (BANF family member 2)
- NLRP2 (NLR family pyrin domain containing 2)
- HPCAL4 (hippocalcin like 4)
- DBX1 (developing brain homeobox 1)
- HEATR6 (HEAT repeat containing 6)
- SYN2 (synapsin II)
- NEUROD6 (neuronal differentiation 6)
- KIF3C (kinesin family member 3C)
- ANKRD62 (ankyrin repeat domain 62)
- SNCB (synuclein beta)
- TAT (tyrosine aminotransferase)
- VCX (variable charge X-linked)
- SLC39A6 (solute carrier family 39 member 6)
